Organism: Drosophila melanogaster
Source: FlyBase signaling pathways

Members (7):
- ihog (interference hedgehog)
- fu (fused)
- ci (cubitus interruptus)
- hh (hedgehog)
- smo (smoothened)
- cos (costa)
- boi (brother of ihog)

Pathway: Hedgehog signaling pathway core components (HH-SMOC)
Identifier: FBgg0000979
Parent terms: subgroup of Hedgehog signaling pathway (HH-SMO)
